# Rizatriptan

Organism: Homo sapiens
Source: Enrichr library IDG Drug Targets 2022
Set type: protein targets of a drug or compound
Resource: https://drugcentral.org/

Genes (10):
- HTR2A (5-hydroxytryptamine receptor 2A)
- HTR3B (5-hydroxytryptamine receptor 3B)
- HTR3A (5-hydroxytryptamine receptor 3A)
- HTR2C (5-hydroxytryptamine receptor 2C)
- HTR1A (5-hydroxytryptamine receptor 1A)
- HTR1B (5-hydroxytryptamine receptor 1B)
- HTR1D (5-hydroxytryptamine receptor 1D)
- CYP2D6 (cytochrome P450 family 2 subfamily D member 6 (gene/pseudogene))
- HTR1E (5-hydroxytryptamine receptor 1E)
- HTR1F (5-hydroxytryptamine receptor 1F)
